Organism: Homo sapiens
Source: Harmonizome dataset HMDB Metabolites of Enzymes
Set type: metabolite
Association: protein-metabolite associations by manual literature curation
Measurement: association by literature curation

Genes (34):
APOA1, APOA4, APOA5, APOB, APOC3, APOE, CD36, CEL, CES1, CETP, CPT1A, CPT1B, CPT2, DGAT1, DGAT2, LIPA, LIPC, LIPE, LIPF, LIPG, LPL, MGLL, MOGAT1, MOGAT2, MOGAT3,
MTTP, P4HB, PLB1, PNLIP, PNLIPRP1, PNLIPRP2, PNPLA3, PNPLA4, SLC27A1

Set: TG(14:0/22:6(4Z,7Z,10Z,13Z,16Z,19Z)/20:4(8Z,11Z,14Z,17Z))
Link: http://www.hmdb.ca/metabolites/HMDB42926
